ZNF493 (zinc finger protein 493)
Homo sapiens, ChEA3 tissue library, muscle

Content: genes co-expressed with the factor in samples of this tissue

Co-expressed genes (300):
SPATA6L RPAP2 CCDC30 LCLAT1 ZNF519 C4BPB NOPCHAP1 RP11-307A17.2 TPH2 SLFN12L ZNF670-ZNF695 ZNF471 INTU GALR1 SSTR2 ZDHHC15 KIR3DX1 C12orf76 TEX9 FRK FBXO15 FAM228B CCDC125 MTRFR KLRD1
OLA1P3 PGBD2 CLN5 ZNF480 FAM47E CFAP69 ATP9B CEP43 HELB FAM221A ACSM2A UNC80 FAM241A TCAF2 ERVW-1 CTD-2554C21.2 POU5F2 ZSCAN30 IGFL4 STK33 PDE6A AL023806.1 EFCAB3 KYNU AC008072.1
NXNL2 GSTO2 WHAMMP3 CCDC122 SLC27A5 PCDHA4 CYB5R4 ADGRF1 GLB1L3 RP11-124L9.2 RP11-536C10.3 WDPCP ZNF347 DELEC1 ZNF506 HLA-DQA1 ZNF562 FSIP2 ZKSCAN3 RDH16 ZNF37A FCRL5 RP11-74M13.4 NPFFR1 SLC14A2
FGF13 MCF2L2 TRAPPC3L ADAM32 KPNA5 B4GALNT2 SRD5A1 AKR1B15 KIAA1328 ZNF26 CDKL5 CYB5R5 ATXN3 NIBAN3 INO80C EYS NPAP1 RP11-455G16.1 C2orf81 IYD EPPIN WHAMMP2 HTRA4 SHC4 RP11-749H20.3
ORC4 ZNF793 SULT1C5P UGT1A1 XRCC2 CCDC169 CYP3A5 MIPOL1 ZNF780A LRRC57 HSD17B2 ZC3H11D OPHN1 MTO1 HYKK RP11-10O17.1 LINC02898 ODF2L TMEM212 ITK ADH4 KIAA2012 ARHGAP15 SPEF2 PATE4
SFT2D2 PLEKHD1 EFCAB6 ASB3 ASTN2 SCART1 CCDC144A ZNF37BP ANKRD36BP2 ANXA13 UTS2B POTEC SULT1B1 DPY19L2P2 ADAMTSL3 CYP46A1 TMC2 KLF8 APOL4 PARP15 ALG11 KCNV1 RP11-153M7.3 RP11-226E21.4 AP002962.1
EFHC1 KIF6 REDIC1 RP11-47I22.4 CCDC148 HTN1 IQCF3 WTIP OR7D2 PDZD9 RP11-169L17.3 RP5-1000K24.2 CA5A TESPA1 BLOC1S6 TOGARAM2 SZT2 SLC35E3 HTN3 TBC1D32 DDHD1 CRYBB2P1 ZNF445 B3GAT1 SLC6A20
RP11-111M22.2 GOLGA2P5 ZNF788P ZNF527 ZNF200 RASEF PPP5D1P ZNF429 RP11-646I6.3 RP11-308D16.2 TMEM236 POU2AF1 FTO MAB21L3 SFXN2 FAM227A TIGD1 SIGLEC8 ZBTB8B C4orf36 HINFP SUCLG2P4 C12orf60 ZNF382 CHP2
TMEM45A SLC22A25 MMS22L RP11-386I23.1 CTD-2311M21.2 ACBD7 HLA-L TBC1D8B CFAP54 AC073065.3 ANKLE1 NWD1 MGAT4C CA5B TMEM192 SERPINA10 CSMD3 SCG3 NME7 ABHD12B ZNF713 IKZF3 ACSM2B CLEC2D GOLGA2P11
CTCFL RBM28 GLIPR1L2 SCN1A MORC4 ZNF891 C8orf34 TPK1 PRDM7 GYG2P1 CECR7 THUMPD1 PDE12 DCDC1 RP11-153I24.5 ANKRD20A3P SHPRH TSPAN10 RILPL2 SCIN CYSLTR1 CLLU1 SLC9A4 RAD51D TPTE2P2
TTC34 RPS6KA5 DISP2 GNRHR2 FMO5 SHISA9 OR11A1 LDHAL6CP SACK1F FOXL2NB FRRS1L LRRK1 MOBP CCDC171 SPTLC3 CD226 XKR4 CPN2 RP11-241F15.3 OPRM1 CATSPER2 REL XKR9 MTCO1P1 LRRTM4
DYNAP ZC3H12D FAM135B FBXO24 RP11-484L7.2 FAM9B LRRC74B DNAH7 RP11-44F14.1 CHST12 EFCAB12 PPIAL4G KMO TMEM106B PLA2G4D ZNF470 CTC-281F24.3 NANOGP1 SLCO1A2 POC1B TCTN1 PACRGL PRDM5 RP1-76C18.1 GRAMD4P3
